GO term: regulation of nuclear division
Species: Xenopus tropicalis
Database: Gene Ontology annotations
Description: Any process that modulates the frequency, rate or extent of nuclear division, the partitioning of the nucleus and its genetic information.
Identifier: GO:0051783
Parent terms: is a regulation of organelle organization
Regulates: regulates nuclear division
Child terms with annotated genes: regulation of mitotic nuclear division (34); regulation of meiotic nuclear division (6); negative regulation of nuclear division (18); positive regulation of nuclear division (11)
Aspect: biological process
Evidence codes: IEA electronic annotation

Genes annotated directly (1):
- mad2l1 (mitotic arrest deficient 2 like 1): acts upstream of or within, IEA

Further genes annotated to more specific terms (37):
spdl1, ndc80, anapc15, bora, anapc11, igf2, fbxo5, anapc7, tex14, bub3, mki67, btc, trip13, znf207, klhl22, anapc5, nme6, cdk5rap2, igf3, mad1l1, cdca2, cul3, tgfa, kntc1, zw10,
cdc23, bub1b, zwilch, fbxo43, wee2, ttk, bub1, cdc16, lcmt1, hormad1, stra8, cul9
